# PC(20:0/20:3(8Z,11Z,14Z))

Organism: Homo sapiens
Source: Harmonizome dataset HMDB Metabolites of Enzymes
Set type: metabolite
Association: protein-metabolite associations by manual literature curation
Measurement: association by literature curation

Genes (77):
- ATP8A1 (ATPase phospholipid transporting 8A1)
- PITPNA (phosphatidylinositol transfer protein alpha)
- PLA2G10 (phospholipase A2 group X)
- PLA2G4F (phospholipase A2 group IVF)
- PLD2 (phospholipase D2)
- PLA2G6 (phospholipase A2 group VI)
- PTDSS1 (phosphatidylserine synthase 1)
- SGMS1 (sphingomyelin synthase 1)
- ATP10B (ATPase phospholipid transporting 10B (putative))
- MOGAT2 (monoacylglycerol O-acyltransferase 2)
- ATP8B1 (ATPase phospholipid transporting 8B1)
- PITPNM2 (phosphatidylinositol transfer protein membrane associated 2)
- PLA2G5 (phospholipase A2 group V)
- PEBP4 (phosphatidylethanolamine binding protein 4)
- PLD1 (phospholipase D1)
- PLTP (phospholipid transfer protein)
- PCTP (phosphatidylcholine transfer protein)
- CEPT1 (choline/ethanolamine phosphotransferase 1)
- PLA2G15 (phospholipase A2 group XV)
- PLA2G2C (phospholipase A2 group IIC)
- PLSCR2 (phospholipid scramblase 2)
- PLA2G2E (phospholipase A2 group IIE)
- PLA2G2A (phospholipase A2 group IIA)
- APOA5 (apolipoprotein A5)
- PLA2G12A (phospholipase A2 group XIIA)
- PNPLA6 (patatin like domain 6, lysophospholipase)
- PLSCR4 (phospholipid scramblase 4)
- ATP10A (ATPase phospholipid transporting 10A (putative))
- ATP9A (ATPase phospholipid transporting 9A)
- LYPLA1 (lysophospholipase 1)
- PLSCR3 (phospholipid scramblase 3)
- SGMS2 (sphingomyelin synthase 2)
- PITPNM3 (PITPNM family member 3)
- ARFGAP1 (ARF GTPase activating protein 1)
- PLSCR1 (phospholipid scramblase 1)
- PITPNM1 (phosphatidylinositol transfer protein membrane associated 1)
- PLA2G1B (phospholipase A2 group IB)
- PEMT (phosphatidylethanolamine N-methyltransferase)
- CHPT1 (choline phosphotransferase 1)
- PCYT1B (phosphate cytidylyltransferase 1B, choline)
- LYPLA2 (lysophospholipase 2)
- BDH1 (3-hydroxybutyrate dehydrogenase 1)
- PLSCR5 (phospholipid scramblase family member 5)
- PLD3 (phospholipase D family member 3)
- ATP11C (ATPase phospholipid transporting 11C (ATP11C blood group))
- PLA2G12B (phospholipase A2 group XIIB)
- LPCAT3 (lysophosphatidylcholine acyltransferase 3)
- PLA2G4D (phospholipase A2 group IVD)
- ATP11A (ATPase phospholipid transporting 11A)
- PITPNB (phosphatidylinositol transfer protein beta)
- PLCD3 (phospholipase C delta 3)
- CLC (Charcot-Leyden crystal galectin)
- LCAT (lecithin-cholesterol acyltransferase)
- LRAT (lecithin retinol acyltransferase)
- PEBP1 (phosphatidylethanolamine binding protein 1)
- PLD6 (phospholipase D family member 6)
- PLA2G3 (phospholipase A2 group III)
- CHKA (choline kinase alpha)
- LPCAT1 (lysophosphatidylcholine acyltransferase 1)
- PLA2G2F (phospholipase A2 group IIF)
- PLA2G4A (phospholipase A2 group IVA)
- PLD4 (phospholipase D family member 4)
- ATP8B3 (ATPase phospholipid transporting 8B3)
- PLA2G4B (phospholipase A2 group IVB)
- ABCB4 (ATP binding cassette subfamily B member 4)
- PLB1 (phospholipase B1)
- ATP8B4 (ATPase phospholipid transporting 8B4 (putative))
- PLA2G4C (phospholipase A2 group IVC)
- PLA2G2D (phospholipase A2 group IID)
- LPCAT2 (lysophosphatidylcholine acyltransferase 2)
- PLA2G4E (phospholipase A2 group IVE)
- ATP8A2 (ATPase phospholipid transporting 8A2)
- SCGB1A1 (secretoglobin family 1A member 1)
- ATP10D (ATPase phospholipid transporting 10D (putative))
- ATP8B2 (ATPase phospholipid transporting 8B2)
- PCYT1A (phosphate cytidylyltransferase 1A, choline)
- ATP11B (ATPase phospholipid transporting 11B (putative))

Link: http://www.hmdb.ca/metabolites/HMDB08278
